# SATB2

Organism: Homo sapiens
Source: Enrichr library Enrichr Submissions TF-Gene Coocurrence
Set type: genes that most often occur with a transcription factor in gene lists submitted by users
Resource: http://amp.pharm.mssm.edu/Enrichr

Genes (299):
ABCA1, ADCY1, ADGRL2, AFF3, AHNAK, AKAP12, AKT3, ALCAM, ANK1, ANK2, ANK3, APP, ARID5B, ARL4C, ASAP1, ATP2B4, ATXN1, AURKB, AUTS2, BASP1, BCAT1, BCL11A, BCL11B, BCL2, BCL6,
BDNF, BHLHE40, BTG2, CACNA1A, CACNA2D1, CADM1, CADPS2, CAMK2D, CAMK2N1, CCN1, CCN2, CCND1, CCND2, CD44, CDC42EP3, CDH11, CDH13, CDH2, CDK14, CDK6, CDKN1A, CELF2, CELSR1, CHD6, CHD7,
CHEK2, CITED2, COBL, COL12A1, COL4A1, COL5A1, COL5A2, CRIM1, CTDSP2, CXCR4, DCLK1, DDAH1, DDIT4, DDR2, DLC1, DLGAP2, DNPEP, DOCK4, DPYSL2, DPYSL3, DST, DUSP1, DUSP4, DUSP6, EBF1,
EFNA5, EFNB2, EGFR, EGR1, EGR2, ELOVL6, ENC1, EPHA4, ERRFI1, ESRRG, ETS1, ETV1, ETV5, FANCA, FAT1, FAT4, FBN2, FGFR1, FGFR2, FHL2, FLRT2, FN1, FOS, FOSL2, FOXC1,
FOXP1, FOXP2, FST, FZD9, GAP43, GJA1, GLIS3, GPI, GRB10, HDAC4, HECW2, HHAT, HIVEP2, HOMER1, HOOK1, HOOK2, ID2, ID3, IGF1R, IGF2BP2, IGFBP3, IGFBP5, IRS2, ITM2C, ITPR1,
JAG1, JARID2, JUN, KALRN, KCNMA1, KCTD12, KHDRBS3, KIAA1217, KIT, KITLG, KLF4, KLF6, KLF7, LAMB1, LAMC2, LEF1, LGALSL, LHX2, LIFR, LIMCH1, LMO4, LMO7, LPAR1, LPL, LRIG1,
MAFB, MAP1B, MAP2, MECOM, MEF2C, MEIS1, MEIS2, MET, MLF2, MME, MMP16, MN1, MRTFA, MYC, MYO10, MYO1B, NAV1, NAV2, NAV3, NBEA, NCALD, NCAM1, NCOA3, NDRG1, NEDD4L,
NELL2, NFIA, NFIB, NFIX, NPAS2, NPPC, NPTX1, NR2F1, NR2F2, NR4A2, NR5A2, NRN1, NRP1, NRP2, NT5E, NTM, NTRK2, NUAK1, PAM, PAX6, PBX1, PCDH7, PCDH9, PCDHB16, PDE4B,
PDE4D, PDGFRA, PDPK1, PDZRN3, PEG10, PHLDA1, PIK3R1, PITRM1, PKN1, PLCB1, PLCB4, PLPP3, PLXNA2, PMEPA1, PMP22, PPARG, PRG2, PRICKLE1, PRKCA, PRKCSH, PRNP, PROX1, PSD3, PTGS2, PTP4A3,
PTPRD, PTPRG, PTPRK, PXDN, RAI14, RGS2, RGS4, RND3, ROBO1, ROBO2, RORA, RUNX1, RUNX1T1, RUNX2, SATB1, SEMA3A, SEMA3C, SEMA5A, SEMA6A, SEMA6D, SERPINB8, SERPINE2, SGK1, SGK3, SHANK2,
SLIT2, SMAD3, SMARCA2, SOCS2, SOX11, SOX4, SOX5, SOX9, SPOCK1, SRGAP1, ST3GAL1, SYNE1, SYT1, SYTL2, TBR1, TCF4, TCF7L2, TFAP2A, TGFB2, THBS1, THRB, TIAM1, TINAGL1, TMTC1, TNC,
TNFRSF21, TNIK, TNS3, TOX, TRAF3, TRIB2, TRIO, TRPS1, TSHZ3, TXNIP, UTRN, VAV3, VCAN, VIM, VSIG2, VSNL1, WNT5A, ZBTB16, ZBTB18, ZBTB20, ZEB2, ZFHX3, ZFHX4, ZFP36L1
